Transcription factor: Tbx3 (T-box 3)
Species: Mus musculus
Database: TFLink, small-scale evidence

Targets (10):
- Bglap (bone gamma carboxyglutamate protein): chromatin immunoprecipitation assay, inferred by curator [GTRD, TRRUST]; PMID 19115250, 29087512, 27924024
- Gja5 (gap junction protein, alpha 5): chromatin immunoprecipitation assay, inferred by curator [GTRD, TRRUST]; PMID 15158141, 29087512, 27924024
- Ibsp (integrin binding sialoprotein): inferred by curator [TRRUST]; PMID 19115250, 29087512
- Cdkn1a (cyclin dependent kinase inhibitor 1A): inferred by curator [TRRUST]; PMID 18444963, 29087512
- Nppa (natriuretic peptide type A): inferred by curator [TRRUST]; PMID 18444963, 15158141, 29087512
- Runx2 (runt related transcription factor 2): chromatin immunoprecipitation assay, inferred by curator [GTRD, TRRUST]; PMID 19115250, 29087512, 27924024, 21455926
- Gja1 (gap junction protein, alpha 1): inferred by curator [ORegAnno, PAZAR, TRRUST]; PMID 26578589, 29087512, 18971253, 21538160
- Hnf1b (HNF1 homeobox B): chromatin immunoprecipitation assay, inferred by curator [GTRD, TRRUST]; PMID 19140222, 29087512, 27924024
- Sp7 (Sp7 transcription factor 7): chromatin immunoprecipitation assay, inferred by curator [GTRD, TRRUST]; PMID 19115250, 29087512, 27924024
- Onecut1 (one cut domain, family member 1): chromatin immunoprecipitation assay, inferred by curator [GTRD, TRRUST]; PMID 19140222, 29087512, 27924024
